Organism: Homo sapiens
Source: Enrichr library DisGeNET
Set type: genes associated with a disease
Resource: https://www.disgenet.org

Genes (103):
AARS2, ACOX1, AIMP1, ALG1, ALPL, AMT, ANTXR2, ARX, ASCL1, ASXL1, BOLA3, BRAT1, CCDC22, CLCF1, CNTN1, COG6, CRLF1, CRTAP, DCX, DLL3, DNM1L, DNM2, DOLK, DPM2, EIF2AK3,
EMG1, EPCAM, EPG5, ERCC1, ERCC2, ERCC5, ERCC6, FAN1, FARS2, GBA1, GCSH, GDF5, GLB1, GLDC, GPC3, GPC4, HDAC6, HTRA2, IDUA, ISCA2, ITGA6, ITGB4, ITPA, KLHL7, KRAS,
LAMA3, LAMB3, LAMC2, LIPA, LIPT1, LTC4S, MESP2, MLH1, MLH3, MRPS22, MSH2, MSH6, MYO5B, NADK2, NAXE, NRAS, PEX1, PEX10, PEX11B, PEX12, PEX13, PEX14, PEX16, PEX19, PEX2,
PEX26, PEX3, PEX5, PEX6, PHOX2B, PIGA, PIK3CA, PLEC, PMS1, PMS2, PQBP1, PRPS1, PSAP, PTF1A, RET, RMND1, SCO2, SLC25A19, SNRPB, SUOX, TFAM, TGFBR2, TMEM70, TSEN54, TSPYL1,
TUFM, VPS33B, WASHC5

Set: Death in early childhood
